Organism: Homo sapiens
Source: Gene Ontology annotations
Aspect: biological process
Evidence codes: IEA electronic annotation; IMP mutant phenotype; ISS sequence or structural similarity

Genes annotated directly (1):
- ACVR1 (activin A receptor type 1): involved in, IMP PMID:19506109

Genes annotated directly: involved in, ISS; IEA (6):
- RYR2 (ryanodine receptor 2)
- SOX17 (SRY-box transcription factor 17)
- HES1 (hes family bHLH transcription factor 1)
- TBX20 (T-box transcription factor 20)
- MEGF8 (multiple EGF like domains 8)
- MESP1 (mesoderm posterior bHLH transcription factor 1)

Further genes annotated to more specific terms (38):
- APLNR (apelin receptor)
- ASB2 (ankyrin repeat and SOCS box containing 2)
- BBS4 (Bardet-Biedl syndrome 4)
- BBS5 (Bardet-Biedl syndrome 5)
- BBS7 (Bardet-Biedl syndrome 7)
- CCDC39 (coiled-coil domain 39 molecular ruler complex subunit)
- CCDC40 (coiled-coil domain 40 molecular ruler complex subunit)
- DLL1 (delta like canonical Notch ligand 1)
- DNAAF1 (dynein axonemal assembly factor 1)
- DNAAF19 (dynein axonemal assembly factor 19)
- DVL1 (dishevelled segment polarity protein 1)
- DVL2 (dishevelled segment polarity protein 2)
- ENG (endoglin)
- FOLR1 (folate receptor alpha)
- FOXH1 (forkhead box H1)
- FOXN4 (forkhead box N4)
- GATA4 (GATA binding protein 4)
- HAND1 (heart and neural crest derivatives expressed 1)
- IHH (Indian hedgehog signaling molecule)
- MEF2C (myocyte enhancer factor 2C)
- MICAL2 (microtubule associated monooxygenase, calponin and LIM domain containing 2)
- MKKS (MKKS centrosomal shuttling protein)
- NDRG4 (NDRG family member 4)
- NKX2-5 (NK2 homeobox 5)
- NOTCH1 (notch receptor 1)
- NOTCH2 (notch receptor 2)
- NPHP3 (nephrocystin 3)
- PKD2 (polycystin 2, transient receptor potential cation channel)
- SETDB2 (SET domain bifurcated histone lysine methyltransferase 2)
- SHH (sonic hedgehog signaling molecule)
- SMO (smoothened, frizzled class receptor)
- SOX18 (SRY-box transcription factor 18)
- SRF (serum response factor)
- STIL (STIL centriolar assembly protein)
- TBX2 (T-box transcription factor 2)
- TGFBR2 (transforming growth factor beta receptor 2)
- VANGL2 (VANGL planar cell polarity protein 2)
- ZIC3 (Zic family zinc finger 3)

GO term: embryonic heart tube morphogenesis
The process in which the anatomical structures of the embryonic heart tube are generated and organized. The embryonic heart tube is an epithelial tube that will give rise to the mature heart.
Identifier: GO:0003143
Parent terms: is a embryonic morphogenesis; is a epithelial tube morphogenesis; part of heart morphogenesis; part of embryonic heart tube development; part of embryonic organ morphogenesis
Child terms with annotated genes: heart looping (41)
